Pathway: MNGIE (Mitochondrial Neurogastrointestinal Encephalopathy)
Species: Rattus norvegicus
Database: PathWhiz, Enrichment Map gene sets
Identifier: PW000190
Note: members projected from human orthologs

Genes (20):
Ak3, Cad, Cant1, Cda, Cmpk2, Ctps1, Dctd, Dhodh, Dpyd, Dpys, Gda, Itpa, Nme6, Rrm2, Rrm2b, Tymp, Tyms, Uckl1, Upb1, Upp2
